# prechordal plate formation

Organism: Xenopus laevis
Source: Gene Ontology annotations
Aspect: biological process
Evidence codes: IMP mutant phenotype

The formation of the prechordal plate. The prechordal plate is a thickening of the endoderm at the cranial end of the primitive streak formed by the involution of Spemann's organizer cells. The prechordal plate and the notochord induce the formation of the neural plate from the overlying ectodermal cells.

Genes annotated directly (2):
- hes4.S (hes family bHLH transcription factor 4 S homeolog): acts upstream of or within, IMP PMID:17724611
- hes4.L (hes family bHLH transcription factor 4 L homeolog): acts upstream of or within, IMP PMID:17724611

Identifier: GO:0021501
Parent terms: is a anatomical structure formation involved in morphogenesis; part of nervous system development
